# Isl1 (ISL1 transcription factor, LIM/homeodomain)

Organism: Mus musculus
Source: TransmiR v3, literature

Activated microRNAs (2):
- mmu-mir-218-1: PMID 26212498
- mmu-mir-218-2: PMID 26212498
